# PMC193633-gb-2003-4-7-r46-s4.xls-Terms With Genes Up C A549-Gene

Organism: Homo sapiens
Source: Enrichr library Rummagene signatures
Set type: gene sets mined from supplementary tables of open-access papers
Resource: https://rummagene.com/

Labelled up (108):
- LSS (lanosterol synthase)
- POLR2G (RNA polymerase II subunit G)
- H4C15 (H4 clustered histone 15)
- SHMT1 (serine hydroxymethyltransferase 1)
- MKI67 (marker of proliferation Ki-67)
- NASP (nuclear autoantigenic sperm protein)
- RARB (retinoic acid receptor beta)
- H4C6 (H4 clustered histone 6)
- CKS1B (CDC28 protein kinase regulatory subunit 1B)
- NRG1 (neuregulin 1)
- RANGAP1 (Ran GTPase activating protein 1)
- HSD17B4 (hydroxysteroid 17-beta dehydrogenase 4)
- H4C1 (H4 clustered histone 1)
- H4C5 (H4 clustered histone 5)
- H4C11 (H4 clustered histone 11)
- CDC6 (cell division cycle 6)
- SC5D (sterol-C5-desaturase)
- MRPL12 (mitochondrial ribosomal protein L12)
- PPID (peptidylprolyl isomerase D)
- CCNG1 (cyclin G1)
- GTF2H2C_2 (GTF2H2 family member C, copy 2)
- GTF2H2C (GTF2H2 family member C)
- HSPA8 (heat shock protein family A (Hsp70) member 8)
- TACC1 (transforming acidic coiled-coil containing protein 1)
- H4C16 (H4 histone 16)
- DHFR2 (dihydrofolate reductase 2)
- MCM7 (minichromosome maintenance complex component 7)
- TK1 (thymidine kinase 1)
- RFX5 (regulatory factor X5)
- H4C12 (H4 clustered histone 12)
- PGD (phosphogluconate dehydrogenase)
- NME1 (NME/NM23 nucleoside diphosphate kinase 1)
- HEXB (hexosaminidase subunit beta)
- NUP98 (nucleoporin 98 and 96 precursor)
- HRAS (HRas proto-oncogene, GTPase)
- DBI (diazepam binding inhibitor, acyl-CoA binding protein)
- ALAS1 (5'-aminolevulinate synthase 1)
- DTYMK (deoxythymidylate kinase)
- SLC25A13 (solute carrier family 25 member 13)
- MCM2 (minichromosome maintenance complex component 2)
- INPP4A (inositol polyphosphate-4-phosphatase type I A)
- H4C14 (H4 clustered histone 14)
- UBE2C (ubiquitin conjugating enzyme E2 C)
- KIF2C (kinesin family member 2C)
- TKT (transketolase)
- FHL1 (four and a half LIM domains 1)
- BIRC5 (baculoviral IAP repeat containing 5)
- SDHB (succinate dehydrogenase complex iron sulfur subunit B)
- CDC20 (cell division cycle 20)
- H4C2 (H4 clustered histone 2)
- H4C9 (H4 clustered histone 9)
- CCNB1 (cyclin B1)
- CCT3 (chaperonin containing TCP1 subunit 3)
- MTHFD1 (methylenetetrahydrofolate dehydrogenase, cyclohydrolase and formyltetrahydrofolate synthetase 1)
- ATP6V1C1 (ATPase H+ transporting V1 subunit C1)
- H4C3 (H4 clustered histone 3)
- LRPPRC (leucine rich pentatricopeptide repeat containing)
- SERPINB8 (serpin family B member 8)
- H4C4 (H4 clustered histone 4)
- PRKDC (protein kinase, DNA-activated, catalytic subunit)
- TIMM17A (translocase of inner mitochondrial membrane 17A)
- ATP5MC1 (ATP synthase membrane subunit c locus 1)
- NTHL1 (nth like DNA glycosylase 1)
- IPO5 (importin 5)
- CCND3 (cyclin D3)
- NRAS (NRAS proto-oncogene, GTPase)
- HSPE1 (heat shock protein family E (Hsp10) member 1)
- CDC123 (cell division cycle 123)
- CKS2 (CDC28 protein kinase regulatory subunit 2)
- GDF15 (growth differentiation factor 15)
- DLGAP5 (DLG associated protein 5)
- GSS (glutathione synthetase)
- GTF2H2 (general transcription factor IIH subunit 2)
- SIX1 (SIX homeobox 1)
- H4C13 (H4 clustered histone 13)
- PCCB (propionyl-CoA carboxylase subunit beta)
- TUBG1 (tubulin gamma 1)
- PDXK (pyridoxal kinase)
- H2AX (H2A.X variant histone)
- TRAP1 (TNF receptor associated protein 1)
- AHCY (adenosylhomocysteinase)
- SLC25A11 (solute carrier family 25 member 11)
- H4C8 (H4 clustered histone 8)
- RANBP1 (RAN binding protein 1)
- DHFR (dihydrofolate reductase)
- C1QBP (complement C1q binding protein)
- CCT8 (chaperonin containing TCP1 subunit 8)
- SRSF3 (serine and arginine rich splicing factor 3)
- FEN1 (flap structure-specific endonuclease 1)
- KPNA2 (karyopherin subunit alpha 2)
- INA (internexin neuronal intermediate filament protein alpha)
- PSMD14 (proteasome 26S subunit, non-ATPase 14)
- MCM3 (minichromosome maintenance complex component 3)
- ADD2 (adducin 2)
- MRPL49 (mitochondrial ribosomal protein L49)
- ASNS (asparagine synthetase (glutamine-hydrolyzing))
- BLM (BLM RecQ like helicase)
- GMPS (guanosine monophosphate synthase)
- RFC3 (replication factor C subunit 3)
- TOP2A (DNA topoisomerase II alpha)
- TYRO3 (TYRO3 protein tyrosine kinase)
- CIITA (class II major histocompatibility complex transactivator)
- ESPL1 (extra spindle pole bodies like 1, separase)
- PIK3R4 (phosphoinositide-3-kinase regulatory subunit 4)
- NUDT1 (nudix hydrolase 1)
- FDXR (ferredoxin reductase)
- SMARCB1 (SWI/SNF related BAF chromatin remodeling complex subunit B1)
- TCP1 (t-complex 1)

Study: PMC193633
